Organism: Candida albicans SC5314
Source: Candida Genome Database phenotype annotations

Genes whose perturbation gives this phenotype (1):
- IRE1 (bifunctional endoribonuclease/protein kinase): reduction of function, heterozygous diploid, classical genetics PMID:33403715

Phenotype: resistance to chemicals: decreased (dithioerythritol)
Parent terms: is a resistance to chemicals: decreased
